# heart development

Organism: Homo sapiens
Source: Gene Ontology annotations
Aspect: biological process
Evidence codes: IBA biological aspect of ancestor; IDA direct assay; IEA electronic annotation; IEP expression pattern; IGI genetic interaction; IMP mutant phenotype; ISS sequence or structural similarity; NAS non-traceable author statement; TAS traceable author statement

The process whose specific outcome is the progression of the heart over time, from its formation to the mature structure. The heart is a hollow, muscular organ, which, by contracting rhythmically, keeps up the circulation of the blood.

Genes annotated directly (51):
- ADAP2 (ArfGAP with dual PH domains 2): involved in, IEP PMID:16138909; IBA
- APELA (apelin receptor early endogenous ligand): involved in, IEA; ISS
- BCOR (BCL6 corepressor): involved in, IMP PMID:17517692
- BMP2 (bone morphogenetic protein 2): involved in, IDA PMID:18545679; ISS
- BORCS8 (BLOC-1 related complex subunit 8): involved in, IEP PMID:10458488
- CACNA1C (calcium voltage-gated channel subunit alpha1 C): involved in, IMP PMID:15454078
- CACYBP (calcyclin binding protein): involved in, IBA; IEA
- CDKN1A (cyclin dependent kinase inhibitor 1A): involved in, IEA; ISS PMID:24380855
- CDKN1B (cyclin dependent kinase inhibitor 1B): involved in, IEA; ISS PMID:24380855
- CITED2 (Cbp/p300 interacting transactivator with ED-rich tail 2): involved in, IMP PMID:16287139; ISS; IEA
- COL3A1 (collagen type III alpha 1 chain): involved in, IMP PMID:7546986
- CRIP1 (cysteine rich protein 1): involved in, TAS PMID:7999070
- CRIPTO (cripto, EGF-CFC family member): involved in, IDA PMID:9576836
- CXADR (CXADR cell adhesion molecule): involved in, ISS; ISS (results in development of common atrial chamber left part cardiac muscle; results in development of left auricular region cardiac muscle; results in development of common atrial chamber right part cardiac muscle; results in development of right auricular region cardiac muscle; results in development of bulbus cordis caudal half cardiac muscle); ISS (results in development of heart left ventricle; results in development of heart right ventricle; results in development of endocardial cushion; results in development of atrioventricular canal)
- DVL1P1 (dishevelled segment polarity protein 1 pseudogene 1): involved in, NAS PMID:8644734
- DZIP1 (DAZ interacting zinc finger protein 1): involved in, IMP PMID:31118289; IEA
- ECE1 (endothelin converting enzyme 1): involved in, IMP PMID:9915973; IEA
- FBN1 (fibrillin 1): involved in, IMP PMID:15781745
- FGF12 (fibroblast growth factor 12): involved in, TAS PMID:10049777
- FOXC1 (forkhead box C1): acts upstream of or within, IDA PMID:10474162
- FOXC2 (forkhead box C2): involved in, IMP PMID:21457232
- FOXF1 (forkhead box F1): involved in, IMP PMID:19500772
- FOXL1 (forkhead box L1): involved in, IMP PMID:21457232
- GJA1 (gap junction protein alpha 1): involved in, IEA; IBA
- GJA5 (gap junction protein alpha 5): involved in, IBA; IEA
- HAND2 (heart and neural crest derivatives expressed 2): involved in, NAS PMID:15486975; IBA; IEA
- ID2 (inhibitor of DNA binding 2): acts upstream of or within, ISS (results in development of heart)
- IRX4 (iroquois homeobox 4): involved in, TAS PMID:10625552
- MEF2A (myocyte enhancer factor 2A): involved in, IEP PMID:10458488
- MEF2C (myocyte enhancer factor 2C): involved in, IEP PMID:10458488; NAS PMID:15486975; ISS; IBA
- MKKS (MKKS centrosomal shuttling protein): involved in, TAS PMID:10802661
- NOTCH1 (notch receptor 1): involved in, IMP PMID:21457232
- NTRK3 (neurotrophic receptor tyrosine kinase 3): involved in, IMP PMID:25196463
- PCSK5 (proprotein convertase subtilisin/kexin type 5): involved in, ISS PMID:8940009
- PKD1 (polycystin 1, transient receptor potential channel interacting): involved in, IEP PMID:11891195; IEA
- PKD2 (polycystin 2, transient receptor potential cation channel): involved in, IEP PMID:11891195; IEA
- POPDC1 (popeye domain cAMP effector 1): involved in, IMP PMID:26642364; IBA
- POU6F1 (POU class 6 homeobox 1): involved in, TAS PMID:7908264
- PTPN11 (protein tyrosine phosphatase non-receptor type 11): involved in, IMP PMID:12058348
- RBPJ (recombination signal binding protein for immunoglobulin kappa J region): involved in, IMP PMID:21311046
- SALL1 (spalt like transcription factor 1): involved in, IMP PMID:11484202; IEA
- SH3PXD2B (SH3 and PX domains 2B): involved in, IMP PMID:20137777; IEA
- SMYD2 (SET and MYND domain containing 2): involved in, IBA; IEA
- SMYD4 (SET and MYND domain containing 4): involved in, IMP PMID:30110327; IBA
- STRA6 (signaling receptor and transporter of retinol STRA6): involved in, IMP PMID:17273977
- TAB2 (TGF-beta activated kinase 1 (MAP3K7) binding protein 2): involved in, IMP PMID:20493459; IBA
- TBX1 (T-box transcription factor 1): involved in, IMP PMID:14585638
- TBX5 (T-box transcription factor 5): acts upstream of or within, IMP PMID:8988164; IMP PMID:8988165 | involved in, IDA PMID:15138308; IMP PMID:16183809; IMP PMID:25963046; IMP PMID:8988165
- TGFB2 (transforming growth factor beta 2): involved in, IDA PMID:15896309; IBA
- WNT3A (Wnt family member 3A): involved in, IDA PMID:19736317
- WT1 (WT1 transcription factor): involved in, IGI with UniProtKB:P22561 PMID:10101119

Genes annotated directly: involved in, IBA (31):
- ACVR1 (activin A receptor type 1)
- ACVRL1 (activin A receptor like type 1)
- BMP5 (bone morphogenetic protein 5)
- BMP6 (bone morphogenetic protein 6)
- BMP7 (bone morphogenetic protein 7)
- CCM2 (CCM2 scaffold protein)
- DNAAF4 (dynein axonemal assembly factor 4)
- FN1 (fibronectin 1)
- HEG1 (heart development protein with EGF like domains 1)
- HOPX (HOP homeobox)
- KDM6A (lysine demethylase 6A)
- KDM6B (lysine demethylase 6B)
- LDB3 (LIM domain binding 3)
- MEF2B (myocyte enhancer factor 2B)
- NEK8 (NIMA related kinase 8)
- PDLIM1 (PDZ and LIM domain 1)
- PDLIM2 (PDZ and LIM domain 2)
- PDLIM3 (PDZ and LIM domain 3)
- PDLIM4 (PDZ and LIM domain 4)
- PDLIM5 (PDZ and LIM domain 5)
- PDLIM7 (PDZ and LIM domain 7)
- POPDC2 (popeye domain cAMP effector 2)
- POPDC3 (popeye domain cAMP effector 3)
- PRICKLE4 (prickle planar cell polarity protein 4)
- SMYD1 (SET and MYND domain containing 1)
- SMYD3 (SET and MYND domain containing 3)
- SOX9 (SRY-box transcription factor 9)
- TGFB3 (transforming growth factor beta 3)
- UTY (ubiquitously transcribed tetratricopeptide repeat containing, Y-linked)
- ZFPM1 (zinc finger protein, FOG family member 1)
- ZFPM2 (zinc finger protein, FOG family member 2)

Genes annotated directly: involved in, ISS (27):
- AKAP13 (A-kinase anchoring protein 13)
- ALPK3 (alpha kinase 3)
- CASP8 (caspase 8)
- DVL2 (dishevelled segment polarity protein 2)
- EEF1AKMT4-ECE2 (EEF1AKMT4-ECE2 readthrough)
- ERBB3 (erb-b2 receptor tyrosine kinase 3)
- ERBB4 (erb-b2 receptor tyrosine kinase 4)
- GLI2 (GLI family zinc finger 2)
- HDAC9 (histone deacetylase 9)
- ISL1 (ISL LIM homeobox 1)
- KAT2A (lysine acetyltransferase 2A)
- KAT2B (lysine acetyltransferase 2B)
- MICAL2 (microtubule associated monooxygenase, calponin and LIM domain containing 2)
- MIXL1 (Mix paired-like homeobox)
- NCOA6 (nuclear receptor coactivator 6)
- NF1 (neurofibromin 1)
- OSR1 (odd-skipped related transcription factor 1)
- PDGFB (platelet derived growth factor subunit B)
- PTEN (phosphatase and tensin homolog)
- RAMP2 (receptor activity modifying protein 2)
- SHH (sonic hedgehog signaling molecule)
- SRF (serum response factor)
- TEK (TEK receptor tyrosine kinase)
- TH (tyrosine hydroxylase)
- TNNI3 (troponin I3, cardiac type)
- TSC2 (TSC complex subunit 2)
- WDR11 (WD repeat domain 11)

Genes annotated directly: involved in, IEA (29):
- ASCL1 (achaete-scute family bHLH transcription factor 1)
- HSPB7 (heat shock protein family B (small) member 7)
- OXT (oxytocin/neurophysin I prepropeptide)
- TERT (telomerase reverse transcriptase)
- RIPPLY3 (ripply transcriptional repressor 3)
- CDKL1 (cyclin dependent kinase like 1)
- NKX3-1 (NK3 homeobox 1)
- PCNA (proliferating cell nuclear antigen)
- OXCT1 (3-oxoacid CoA-transferase 1)
- GATA4 (GATA binding protein 4)
- PRICKLE1 (prickle planar cell polarity protein 1)
- ECE2 (endothelin converting enzyme 2)
- WNK1 (WNK lysine deficient protein kinase 1)
- MAP2K3 (mitogen-activated protein kinase kinase 3)
- NIPBL (NIPBL cohesin loading factor)
- ZIC3 (Zic family zinc finger 3)
- MYOCD (myocardin)
- HTR2B (5-hydroxytryptamine receptor 2B)
- CAD (carbamoyl-phosphate synthetase 2, aspartate transcarbamylase, and dihydroorotase)
- TRAF3IP2 (TRAF3 interacting protein 2)
- PPARD (peroxisome proliferator activated receptor delta)
- GATA5 (GATA binding protein 5)
- HEY2 (hes related family bHLH transcription factor with YRPW motif 2)
- EDNRA (endothelin receptor type A)
- MMP2 (matrix metallopeptidase 2)
- ATF2 (activating transcription factor 2)
- PPARA (peroxisome proliferator activated receptor alpha)
- KCNQ1 (potassium voltage-gated channel subfamily Q member 1)
- DAW1 (dynein assembly factor with WD repeats 1)

Genes annotated directly: involved in, ISS; IBA (5):
APLNR, HAND1, PKP2, TGFBR1, TGFBR2

Genes annotated directly: involved in, ISS; IBA; IEA (4):
SOX17 MYL2 ZDHHC16 TGFB1

Genes annotated directly: involved in, ISS; IEA (7):
POU4F1, FLRT3, RBP4, SMG9, POU4F2, MTHFD1, SOX4

Further genes annotated to more specific terms (242):
BMPR2 TBX2 PRMT1 ANK2 JAG1 MYH11 TBX18 NKX2-5 CDH11 SMAD6 TBXT ABL1 SCUBE1 FKBP1A MYLK3 NRAP SHOX2 SMAD1 MIR1-1 SFRP2 CRIPTO3 FHOD3 NFATC1 CSRP3 CHRD
GALNT11 SGCD IFT122 MSC BBS4 MEF2D HEYL MDM4 TNNT2 NPHP3 SEMA3C SGCG NPY5R WNT11 LRP2 DLL4 MIR23A MSX2 RYR2 NRP2 REST ALPK2 FLRT2 NACA NOTCH2
RBM20 MIR20A TBX3 DLC1 CDK1 MIR24-1 TBX20 ACTN2 POU5F1 INSR ADAMTS5 CFC1 PAX8 TMEM65 ROCK2 CRELD1 PITX2 DSG2 CHD7 FGF8 SIK1 LEFTY1 TNFRSF1B NOG MIR195
CALR ROCK1 DIPK2A SMO FOLR1 TGFBR3 RBM24 GJB6 CLDN5 NOS3 MEIS1 PROX1 EFNA1 SLIT2 MIR17HG MBD3 DNAAF19 SGCZ MIR17 FOXN4 OBSL1 DCHS2 SKI SMAD4 EMILIN1
MIR19B1 GSK3A PDCD4 BBS7 SMAD2 ACTC1 GREM1 TCAP ADAMTS19 FER1L6 NEBL ADPRHL1 PLEC MED1 CCNB1 RB1 LEMD2 DNAAF1 VCAM1 FGFR2 SYNPO2L BMPR1A MSX1 KRAS MTOR
PTK2 CTNNB1 MBD2 SLIT3 KCNK2 FGF2 MYL3 NPPB ROBO1 PLXNA4 NRP1 FES PDGFRB SPRED1 CCDC39 PDGFRA PARVA GATA6 TPM1 CACNA1G WNT5A CCM2L MYH7 SCN5A SPRY1
OLFM1 FHL2 NDUFV2 MIR199A1 TNFRSF1A IHH CCDC40 GPC3 MMP21 DVL1 TTN NEB TBX19 STIL MAML1 SCX PLXND1 IRX3 S1PR1 PDE2A ILK MESP2 APC MYH6 MYL7
NPY1R SOX18 HCN4 CBY1 ELN NRG1 MYLK2 MYBPC3 CPE DKK1 HEY1 GSK3B SOX11 MIR21 FOXH1 GATA3 BMP4 NPPA KDR HES1 TNNC1 NPY2R HAS2 DAND5 EMP2
CFC1B DSP MEGF8 MBD1 INHBA EPHB4 CDC42 NKX2-6 VEGFA SMAD5 ADGRG6 LRRC10 ADAMTS9 ASB2 NDRG4 SMAD7 ENG DCHS1 SNAI2 CER1 EDN1 AXIN2 TWIST1 SETDB2 SIRT6
MATR3 MESP1 CARMN VANGL2 RHOA TIE1 SLC8A1 APLN DLL1 SORBS2 BBS5 SNAI1 BMP10 ANKRD1 HECTD1 ROBO2 RYR1

Identifier: GO:0007507
Parent terms: is a animal organ development; part of circulatory system development
Child terms with annotated genes: heart morphogenesis (183); endocardium development (9); heart valve development (67); endocardial cushion development (42); cardiac chamber development (112); adult heart development (10); embryonic heart tube development (56); cardiocyte differentiation (98); embryonic heart tube anterior/posterior pattern specification (2); atrioventricular canal development (12); cardiac muscle tissue development (146); pericardium development (10); heart growth (22); cell migration involved in heart development (15); coronary vasculature development (24); cell surface receptor signaling pathway involved in heart development (1); determination of heart left/right asymmetry (45); cardiac jelly development (3)
